Set: rfx6
Organism: Homo sapiens
Source: Harmonizome dataset GeneRIF Biological Term Annotations
Set type: biological term
Association: gene-biological term associations from literature-supported statements describing functions of genes
Measurement: association by literature curation
regulatory factor X, 6. The nuclear protein encoded by this gene is a member of the regulatory factor X (RFX) family of transcription factors. Studies in mice suggest that this gene is specifically required for the differentiation of islet cells for the production of insulin, but not for the differentiation of pancreatic polypeptide-producing cells. It regulates the transcription factors involved in beta-cell maturation and function, thus, restricting the expression of the beta-cell differentiation and specification genes. Mutations in this gene are associated with Mitchell-Riley syndrome, which is characterized by neonatal diabetes with pancreatic hypoplasia, duodenal and jejunal atresia, and gall bladder agenesis.[provided by RefSeq, Sep 2010] (NCBI Entrez Gene Database, 222546)

Genes (5):
- FOXP4 (forkhead box P4)
- GPRC6A (G protein-coupled receptor class C group 6 member A)
- HOXB13 (homeobox B13)
- LDAH (lipid droplet associated hydrolase)
- RFX6 (regulatory factor X6)
